Organism: Homo sapiens
Source: Harmonizome dataset GO Biological Process Annotations 2015
Set type: biological process

Genes (12):
- SERPINA1 (serpin family A member 1)
- STAR (steroidogenic acute regulatory protein)
- SPARC (secreted protein acidic and cysteine rich)
- SLC11A2 (solute carrier family 11 member 2)
- QDPR (quinoid dihydropteridine reductase)
- CPOX (coproporphyrinogen oxidase)
- CDK4 (cyclin dependent kinase 4)
- SLC34A1 (solute carrier family 34 member 1)
- PTH (parathyroid hormone)
- SLC6A1 (solute carrier family 6 member 1)
- CRP (C-reactive protein)
- FECH (ferrochelatase)

Set: response to lead ion
Any process that results in a change in state or activity of a cell or an organism (in terms of movement, secretion, enzyme production, gene expression, etc.) as a result of a lead ion stimulus. (Gene Ontology, GO_0010288)
Link: http://amigo.geneontology.org/amigo/term/GO:0010288
